# Stipe

Organism: Homo sapiens
Source: Enrichr library Jensen TISSUES
Set type: genes or proteins expressed in a tissue or cell type
Resource: http://tissues.jensenlab.org/

Genes (9):
ALKBH1, ALKBH2, CCT8, CDC5L, MGAM, NUCB1, POLR2A, POLR2B, TSR1
